Disease: neurological disability
Species: Homo sapiens
Database: DisGeNET, all sources
UMLS: C0848771
Class: Sign or Symptom

Score below 0.1, mostly text-mined (18):
- IL6 (interleukin 6)
- IL17A (interleukin 17A)
- AQP4 (aquaporin 4)
- C5AR1 (complement C5a receptor 1)
- CTSC (cathepsin C)
- CBLIF (cobalamin binding intrinsic factor)
- ICAM1 (intercellular adhesion molecule 1)
- IL4 (interleukin 4)
- IL10 (interleukin 10)
- MBP (myelin basic protein)
- MECP2 (methyl-CpG binding protein 2)
- MOG (myelin oligodendrocyte glycoprotein)
- OPA1 (OPA1 mitochondrial dynamin like GTPase)
- IL23A (interleukin 23 subunit alpha)
- TWNK (twinkle mtDNA helicase)
- CHMP1B (charged multivesicular body protein 1B)
- MIR320A (microRNA 320a)
- CCR2 (C-C motif chemokine receptor 2)
